Organism: Homo sapiens
Source: Harmonizome dataset GTEx Tissue Gene Expression Profiles
Set type: tissue
Association: gene-tissue associations by differential expression of gene across tissues
Measurement: gene expression by RNA-seq

High expression (925):
ALOX12 CLDN17 SLC18A2 TBC1D10A ACTBP11 POLR2J3 S100A7 SERPINB12 RNA5SP152 HOXD12 SPINK7 RPTN TMPRSS11D MIR941-2 TBL1XR1-AS1 MAST4 SOX7 SNORA17A WNT16 BCKDHA HCG22 SERPINB3 PLA2G4D KLK14 RIOK3
MUC22 ARF1P2 YBX1P9 CCT7P1 SLC6A10P SERPINB11 TMPRSS11GP WFDC12 POLR2MP1 LINC00933 SERPINB13 TMPRSS11A SCARNA4 SERPINB4 ANKRD31 MAGEA10 LCE3D KRT6A RPS12P26 CASTOR1 ARLN IVL CLTB DENND10 FABP5
CYP2T1P ODF4 ITGB5-AS1 LCE3A TMEM79 SPINK5 SLC31A1P1 SALL3 FABP12 TMPRSS11F TEX101 C1DP1 FABP5P7 TPRG1-AS2 FCF1P8 YOD1 TMPRSS11E C1D TPRG1 VN1R21P BHLHE40 CCDC12 SPRR1B DSG4 PLD2
FAM41C LCE3E RELCH GJB6 PI16 CALML3 ESRG LARGE-IT1 PGAM1P6 IL21-AS1 PGLYRP3 REDIC1 CNFN SDR9C7 TSC22D2 BTF3P7 GID8 METTL21AP1 S100A8 HNRNPA1P37 HOXD13 RAET1E CRCT1 SLC12A6 KATNBL1
DUSP7 PPIL1P1 GM2A AADACL4 PRICKLE3 GSTP1 HERC6 TMOD3 RCOR1 H2BC26 PRSS27 FAABTP SLC13A4 SPRR1A CIMAP2 DSC2 MPRIP-AS1 HES1 NPEPPS CRNN H2AC9P KRT13 YRDCP2 TMEM117 VSIG10L
NDUFB4P1 ZNF675 SACK1A FAM90A14 RHCG GLTP OTOP1 PGLYRP4 FAM25G PMCHL2 KRT6C EVX2 ENSAP2 GJB2 GAPDHP47 YWHAZ TGFA-IT1 TPRXL CRABP2 HEPHL1 PPL ST13P20 PHB1P11 IL20RB-AS1 TMPRSS11B
MUC21 LYPD3 CALML3-AS1 HERC3 SCARNA17 KRTDAP TP53AIP1 GOLGA6L9 BNIPL SLC39A2 A2ML1 RAPGEFL1 C12orf56 C1QL4 RNF222 CSTA RAET1L SPINK6 IL20RB GPR78 H2BC14 RNASE7 MAPK7 HCFC2P1 ZNF185
PI3 SCRIB UBE2V1P1 STMP1 SLC9B1P4 THOC3 CLCA2 NKPD1 MT4 MARK2P13 SBSN KRT8P6 LCE1F KRT10 LORICRIN CDSN KRT1 UPK1A SERPINA12 CREG2 SMAGP EDN3 SPRR3 LY6G6C CLEC2A
CASP14 KRT34 LINC00867 NANOGP9 LCE2D H2BC8 ALOX12B PGM2 GYS2 TEDAR GFOD2 HTR2C MPZL2 CAST LCE1D SETP8 P2RY2 UPK2 AWAT1 BLZF1 CALML5 FAM25A PLEKHN1 KDM5C-IT1 ALOXE3
FAM25HP OR5AU1 SLC22A25 UPK1A-AS1 GNRHR BPIFC ADAMTSL5 ZNF726 CYP2F1 TECRP1 STK24 ZIK1P1 MIR210HG BICD2 CSTB HSPB1 CMKLR2 LGALS7B RPS7P15 SNORA13 SCEL FBLN1 NLRX1 LIPK LCE2C
JUP ABCA12 ENDOU NLRP10 BHLHE40-AS1 RANBP9 KRT5 NMU CERS3 TECR EPHA1 ENSAP3 WFDC5 MIR3941 LCE3C FABP5P11 TRERF1 RHOT1P1 COCH H2BC7 DSG3 SPRR2G GTF2A2 SPPL3 YBX1P6
CLOCK KRT2 PPP4R1 DSG1 THAP12P9 EPHX3 SERPINB7 NOD2 SEMA4B UBA6 LCE1C S100A16 CARD18 TUBB8P11 MAPK6 KRT18P1 EDN2 ACOX3 EIF4BP2 DENND2C SQLE KRT16P3 DCAF13P1 GRHL3 KRT76
CIAO2AP2 IPPK MIR1304 MIR4441 KRT16 LARS2-AS1 FABP5P2 GDPD3 CYSRT1 RAB10 LCE1B DCST2 RMND5B MIR224 PRKX-AS1 RGSL1 TMPRSS11BNL NDUFA9P1 FTLP10 C6orf15 SACK1C RPS3AP53 MINK1 MEAK7 IER3
SCARNA21 MIR455 CEACAM7 RABGEF1 SH3GL1 FDX1P1 ZDHHC21 SLC71A3P MIR924HG ZNF812P EPHA2 EFNA3 NCCRP1 C17orf58 GAN DEGS1 TCHP IL21 ECM1 PAMR1 ARHGAP32 PTHLH PADI1 PRSS12 COL7A1
H2AC8 KRT8P38 RGS12 KRT78 PERP KCNK7 LYPD2 THEM5 RPL21P5 CMIP H2BC21 GPR87 LPAR6 SLK IL18 TMEM45A ZNF750 SULT1E1 HNRNPLP1 MIR4782 EPGN OR2AI1P MIR4668 GRHL1 ESPL1
ISL1 IFITM9P TGFA TTC22 TRIM34 MLC1 UNC5B-AS1 CYP2A7 H1-3 ACER1 FAT2 MIR711 ERO1A FALEC KCTD11 CTSV SACK1A-AS1 TRIP10 POLR3DP1 PPP1R3C CRISP3 SPINK2 SPRR4 RNA5SP217 REEP4
GSDMA CSMD3 ST13P11 SNORD33 FETUB APLF MIR4720 CRYBG2 RP1L1 KRT24 RDH12 ATG9B BARD1 DIO3 BMP4 KRTAP1-5 RNY4P11 EPB41L4A PKP1 MFSD11 H1-0 AADACL2 TP63 CPA6 TMEM40
FOXN1 LINC00640 LY6D BTF3P12 MIR3909 FAM25C MMP13 ATG12P2 HES2 EMP1 PPP2R2A KLK13 PRLHR ANXA8 EVX1 SULT2B1 SIAH1P1 SFTA2 ALS2CL OR52B4 TMEM134 COG5 TUFMP1 PRSS23 RAB38
GINS3 ANKRD62 ARK2N LANCL3 CLIC3 OSTCP8 RARG TP53I3 KLK12 RPL21P13 TMEM254 FRG2C RHOT1P2 KLK10 DCST1 FAM135A SCARNA11 KLK8 CARD14 LINC00906 OSBPL2 MMP10 PABPC1P13 LYST-AS1 ERVV-1
ZDHHC13 H2BC12L LGALS7 POTEM KCTD1 PRDX2P4 TBX6 OR13Z2P INPP1 MIR623 DSP DKK4 VSTM2B OR1F1 WNK1 OR10AC1 H2BC6 KRT3 FAM25EP DAAM1 GJB5 COXFA4L2 DMKN CCN6 H2BC18
TNFSF9 SNAI2 CASP1P2 TINCR ATAD2B ARL4A FLG2 S100A2 CBX3P5 MIR205HG ZNF681 MAL S100A9 SFRP1 ANKRD20A5P SNORD19B SRD5A1 H1-12P CYP2A7P1 LINC00160 PHLDB3 PROK1 EVX1-AS C1DP2 UBE2D3P2
ABCA15P RPL5P13 ZBED2 MYO19 HOXB13 CAP2P1 NF1P3 SULT1D1P BMAL2 TGM7 ANKRD20A11P TGM1 RNA5SP493 ARF6 NOG MIR4454 IGFL1 MIR937 ANKRD35 CAPNS1P1 LCE2B MANCR ADGRF4 MC5R TTLL12
SNORD121A COL6A4P1 TGM5 LINC00960 RNA5SP295 HSD17B13 MIR4640 ANXA8L1 LINC00330 CACNA1G-AS1 ADAMTS20 PAICSP6 SREK1IP1 CYP4F29P TRIM29 OR4K14 HS3ST6 KRT16P5 CUBNP2 INKA1 FBXW10B UBE2Q2P2 DSC3 CYP2B7P MTAPP2
CAPNS2 DR1 SMAD5-AS1 ESR1 MARK2P8 PLK5 KRT84 RNU6-33P OVOL3 RPL7AP3 MREG HMGN2P30 ATP10D TAX1BP3 WNT2B KRT4 LINC00556 METTL15P3 FGFBP1 APOOP4 NUAK2 SERPINB5 CORIN LINC00928 KCTD3
GPR15LG MXRA5Y FCF1P1 UBE2D3P3 POLR2A FAR1 C8orf74 TNPO1P2 HMGB1P8 P2RY4 TRPS1 ZNF430 GOLGA6L1 GABRE ANKRD20A9P OR5AR1 MAB21L4 RNA5SP151 CYP4F22 KLF8 LCE5A KRT14 GIPC1 SOX15 ZNF431
ATP5MC1P6 NIPA2P4 HMGB3P8 OR1I1 MSGN1 OR4K13 CLDND1 COL27A1 LYPD5 ALOX15B MALL GAPDHP49 LINC00887 HMGCS1 SLURP1 ATP11B HOXD11 PHACTR4 YWHAZP3 EBPL TMC3 ANXA1 POLR3B FRRS1 LCE1E
KRT15 CYP2T3P EVPLL PIM1 PPDPF LINC00964 CFAP20DC NAA20 KRT16P1 SPRR2A VSIG8 MASP1 PLCD1 JAZF1-AS1 HNRNPA1P45 MXRA5 FMO8P CYP2A6 CALN1 JAG1 DHRS1 H2BC10 NDRG1 LINC00328-2P LYLDT1
ISCA1P3 FOXE1 GPR157 ALDH3B2 FGF11 ANAPC7 RPL7P36 NECTIN1 GAL3ST4 CCDC120 CACNA2D3-AS1 CAPN14 SLC2A1 RNF223 RNA5SP511 VPS4B BNC1 S100A14 GCNT1P3 FLG RHOD NPM1P31 RNA5SP52 IL1RN SNORA74A
OR5B3 IRX4 FABP5P1 SLC9B1P3 H2BC17 RAET1G GP6 HOXB1 SPRR2C TBC1D3 PNLIPRP3 CLCA3P RPL26P37 DAPL1 CTNNBIP1 MAB21L3 STXBP5 PPP1R13L LCE1A USP17L12 NIPAL4 GJB3 UNC93B3 CAPN1 OR7E28P
OR2T27 ANP32BP2 SNORD32A GBP6 OR5H14 CALM2P4 TVP23B OTUB2 DEFB126 BARX2 MAPK6P3 MIR744 MIR210 CYCSP52 NRADDP GAPDHP54 FZD10 GUCY2D DYNLL1 RPS26P34 DLK2 ROBO1 SNORD51 KRT8P5 SNORA16B
OR7E89P EIF6 LDHAL6FP EVPL MRGPRE EPIST MAS1 H3C4 SFN PARD6G TGM6 SPRR2D THSD4 MVD SNORD62A RPS4XP22 PLA2G3 TUBA1C HOXA13 CROT PHB1P12 TLCD3A CBX3P3 USP6NL SLC6A9
WFIKKN2 PRAMEF19 DNAJC19P5 GSTM5 DUSP11 TTC9 RIN1 PRPH MAL2 MYEOV ILF2P1 LNPK SNORA70G DAZL KLC3 ELOBP4 ZNF57 KRT33B PPIAP28 ETV2 MIR202 GSDMC PRRG4 RHOV JMJD7
INTS6 RNA5SP371 SNX18P13 MIR554 VN1R80P PIP5KL1 C1DP3 FAM162A MIR203A CYP27C1 GNA15 MYO1H HOPX LTB4R PEX3 SLC10A6 SSH3 AKR1B1P7 KRT37 RPL7AP10 NKX1-2 INSYN1 KRT6B NRBP1 UBA52P5
CYP2A13 RSPO1 DBNL NPFFR1 VPS26AP1 ZBTB7C TUFT1 OR11N1P FAM43A OR6C65 LINC00678 CGB8 CPEB2 OR4C11 LINC00705 TWF1 CLDN20 RLIG1 MATN4 PTK6 GOLGA6L10 TEDDM2P PITX1 PLA2G4B EI24P1
CSTL1 CPZ SMCO2 ZDHHC5 SNORD15A EGFLAM-AS3 NTF3 CDIN1 HNRNPA1P33 ARHGEF9-IT1 HTR3B SNX31 MIR4784 RNA5SP155 CYP4F35P ENSA IMPA1P1 MID2 S100A7A LRFN5 ABTB3 KCNC1 AMMECR1 KRT36 RHBDL2
SP8 HOTTIP RGS17P1 TET2 STAR KRT16P2 HMGB1P24 SLC25A6P3 RNA5SP305 PHB1P15 H4C5 MRPL45P1 IL36RN NCK2 C19orf33 DLX3 OR5F1 OLFM4 VSNL1 ZNF273 BDKRB1 PRAC2 HMGA1P3 RPL13P6 OR6K2
RAP2B SLC71A2 SERPINB2 ATG10-IT1 PHB1P1 KDM6A RPL12P44 S1PR5 RAB11A DTX2 SERTAD2 LGI4 GAPDHP66 UGT1A7 SNORD103B SNORD72 CDKN2B RNY4P24 PABPC1 BRD7P6 NR0B1 OR7E62P GREM1 AQP3 TNS4

Low expression (250):
CST13P, KRTAP9-4, KRTAP5-6, RPS20P2, GGTLC1, MS4A10, USP9Y, TTTY15, LINC00837, FMC1, MIR93, ASB15, SLC32A1, NLGN4Y, CST5, HNRNPA1P61, C5orf47, ZFY, KRTAP4-11, GAGE2A, TTTY10, LINC00442, POM121L4P, KRT18P40, BCORP1,
IFNA2, PLPBP, NEU3, SLX1B, ATP8A2P2, PBOV1, AKR1C4, UBXN2B, PRKY, GAPDHP73, SPAM1, CFAP299, OR13C3, LINC00555, HSFY3P, SPANXN2, VTRNA1-3, KRTAP19-3, NYX, KARS1P1, FABP5P6, DHFRP2, CDH12P4, MYADML, OR4X2,
DAPK1-IT1, GDF2, LGALS14, OR10R2, CCL1, SPO11, DBX1, RNVU1-18, GPR148, PPP1R12BP1, DYNLT3P2, BPIFA1, RPSAP56, SPANXN1, SLC19A4P, GBX1, USP8P1, MTND5P15, MIR548AA1, NDUFV1-DT, HNRNPA1P64, DDX3Y, ARPC3P2, TXLNGY, OR5B21,
DDTL, CCDC144A, ACOD1, RPS4Y1, NOP56P1, PGPEP1, EEF1A1P25, GJA10, CYSTM1, SDSL, LRRC8D, DNAAF4-CCPG1, RNU6-53P, CSAG1, SLC46A3, RNU5B-3P, KDM5D, PARD6A, IGF2BP1, HCG14, C10orf53, KRTAP9-2, RNU5E-1, MIR181D, HNRNPA1P55,
LINC00851, NKX2-1-AS1, ATG10-AS1, MIR4775, LINC00345, TAB3P1, KRTAP12-1, SNORD116-12, SNORA11B, IGKV1OR10-1, KRT8P24, RNA5SP247, MYADML2, DNM1P17, FAM224B, SETP4, CLRN2, TSPY2, DMRT1, DPRXP2, OR5D13, PANX3, CCDC172, KNCN, ASS1P7,
OR5J2, ZNF723, LINC01014, OR4A16, H2BW1, MYMK, OR52A1, SMIM2-IT1, UTY, ANKRD26P1, UBBP4, SLX9P1, APOBEC1, C7orf33, LINC00237, GALNTL5, SAG, ELK2AP, KIF6, HMGB2P1, CTSLP3, TUBB1, OR2W2P, NEUROD1, RN7SL2,
VTI1BP2, ZNF281, ROS1, REPIN1, HSPA8P9, ATF4P3, SUN5, MBD3L1, UROS, VEZF1P1, CLC, MAGEA12, UMODL1, RFX4, MIR3138, HIGD1AP9, RNA5SP44, SNORD36A, TRBV8-2, ATP5MGP6, NAP1L1P2, ZNF885P, CDY4P, USP12PX, ZNF839P1,
ZFY-AS1, LY6G6F, SNORD116-7, FAM224A, SNORD116-6, ARHGAP22-IT1, ABCB10P4, DDX10P2, FXYD6P1, FAM220BP, PAGE1, CDRT15L2, OR4F17, RNASEH2CP1, RPS19P1, IL31, RESP18, DEFB116, C15orf32, RNU1-27P, SCARNA1, LINC00445, ANOS2P, LCN1, GAPDHP69,
STATH, GEMIN8P2, RPS3AP46, MRPS18CP4, EIF1AY, MAGEC2, CSH1, SPANXC, CPLX4, OR5T2, LSP1P2, HBQ1, OR8B8, ARSFP1, KRTAP4-9, POLR3KP2, RNVU1-14, MGAT5, PLAAT3, SPATA31D3, LDHC, FTLP17, SSR4P1, FTLP2, LONP1,
NPM1P50, RPL12P37, GSPT2, PGDP1, ENPP4, IPMKP1, SLC25A51P1, ARHGAP42P2, RPS7P7, ACTBP14, SRGAP3-AS4, RPS6P21, DDX11L8, HMX3, MIR381HG, ATP6V0E2, MIR1302-8, IGSF23, ZC3H11D, CLPSL2, TTC1, FGF6, MIR635, CTSLP2, TMEM70

Gene list: vagina
A canal in a female mammal that leads from the uterus to the external orifice of the genital canal. (BRENDA Tissue and Enzyme Source Ontology, BTO_0000243)
